adrenal gland cancer cell
Homo sapiens, Harmonizome dataset TISSUES Text-mining Tissue Protein Expression Evidence Scores

Adrenal gland cancers are rare cancers occuring in the endocrine tissue of the adrenals. They are characterized by overproduction of adrenal gland hormones. (BRENDA Tissue and Enzyme Source Ontology, BTO_0000592)

Set type: tissue
Association: protein-tissue associations from automated text-mining of biomedical literature
Measurement: association by text-mining

Genes (788):
NGF, TH, SLC6A2, CHGA, ADM, SYT4, FOS, CREB1, JUN, CHGB, MAP2, VGF, DBH, CASP3, KNG1, SCFD1, CSDC2, PLA2G3, FRK, PNMT, RGL2, PDE12, MAPT, MAP4, ZHX2,
WNT1, PLCG1, AKT1, HRAS, ADCYAP1, SCG2, ZFP36, NPY, ELOA, MAPK4, CALM2, CALM3, ODC1, CALM1, SIK1, NTS, NGFR, SRC, MAPKAPK3, CSF2RB, NTF3, ENO2, ARPP19, FGF2, CRK,
SUCLG2, GRB2, SV2C, BCL2, GDNF, IL31RA, INS, PENK, BTG2, WDR1, ACHE, VIP, FRS2, TLE3, CGB7, CGB5, MMP23B, RASSF5, VAPA, CGB3, CGB8, GLB1, CHRNA4, EDN2, DDC,
CAMK1, TOB1, EGR1, GCSH, NISCH, BDNF, RET, FGF1, MAPK3, PCP2, CHAT, GAP43, PRKCI, SEMA3E, ASCL1, RRAS2, P2RX2, LIFR, ELOVL4, PSEN1, TXN, TFAP2B, SUB1, MAP3K5, PLD2,
RORB, FGFR1, IFRD2, ZFP36L1, BAX, LIMK2, SYP, GNA15, UTS2R, ADCY2, NFE2L2, GNA11, KHSRP, RGS7, CASP9, SNAP23, IGF1, ACVR1, VAMP1, ACTB, SYT1, TRAF3, CARTPT, MAX, ATF6,
NPS, BTG3, RAB3A, GDA, THY1, ACTG1, CIRBP, MAPK14, RPH3A, ATP2B2, POMC, MAP1B, EGR4, STMN2, APP, UTS2, CD44, ATP2B1, GPER1, PTPN11, PTBP2, SOD2, MAPK8, SNRNP40, PTPN3,
SST, PSPN, SYN2, TP53, STXBP1, MAPK7, HTT, HES1, CDC42, VAMP2, ASRGL1, NTRK1, STX1A, PTPRF, CTSA, OAZ1, MAPKAPK2, GUCY2C, GSK3B, SYT7, NPR1, PARP1, CREBBP, SOX10, SLC18A2,
CDK5, ADA, ACVR2A, NSF, BCL2L1, SLC18A3, CAT, RAC3, RAC1, PTPRD, PTPN12, STAT3, GCH1, HMOX1, GPX1, FEZ1, REST, GPX4, GPX5, RAB27A, NEUROD6, ANXA5, RAB35, ATP2B3, MAOB,
SYN1, NCS1, MAOA, TUBA1A, SYTL4, PTPA, HSPA4, IGKV1-17, ARF6, MAPK9, PLEK, SYT9, KIDINS220, SCAMP2, PXN, RAB3C, EDDM3B, RAB8A, PSMC6, P2RY2, RPS6KA3, ACAP2, VAMP4, DNM1, DNAH8,
RASA1, JAKMIP3, HIF1A, HSP90AA1, MYRIP, SNCA, GCLC, CASP8, PLD1, BCL2L11, PLEKHM2, CAST, RAB36, MAFK, ARAP3, ARF3, PSEN2, RGS20, PTK2B, PPFIA4, EGFR, SMPD2, WASL, PPY, JAKMIP2,
NTF4, DDIT3, TBC1D2B, RAB41, SH2B1, PRMT1, BACE1, CCND1, SNAP25, FURIN, NAPA, NR3C1, RAC2, RAP2B, RAB1B, BECN1, SAR1A, CTSB, RCAN1, SP1, TYRO3, S100A1, MAP2K4, CASP2, AIFM1,
MYO5A, TFRC, BCHE, CDH2, NEXMIF, GSTA4, FN1, MCF2, PRDM4, RAB3B, GSTA3, NDUFB11, CDC42BPA, RAP1GAP, ESR1, PI3, NEFL, CAMSAP1, ADORA2A, TNF, RND1, HAP1, GSTA2, SPRY1, JUND,
GRIN1, ATF4, GSTA1, MAPK11, PLA2G1B, TAT, CDKN1A, PTS, UNC13A, RAB3D, DOK5, DNAJC5, RUFY2, YKT6, CARD17P, CPE, SNAPIN, FEZ2, DDIT4, PRNP, RASGRF1, ERN1, TNK2, GSR, CADPS,
DNM2, RAPGEF3, RAB33A, DNTT, ZNRF2, MYPOP, TEK, ITPR3, GAS7, TMOD2, IL6, MTOR, SHB, APBB1, MAP2K2, RPL4, CAMK2B, XBP1, EPB41L1, FGFR2, MAP3K13, RIMS1, ZFYVE27, SHC3, DES,
RIMS3, CDK20, RUSC2, PAK3, MYO6, SH3RF1, NEFM, SLC30A3, MAP3K12, TF, ARHGEF7, FYN, GAPDH, RALA, ITPR1, PTPRG, ATXN10, CGREF1, DPYSL2, ANXA2, DUSP6, MLPH, MAGED1, CSN1S1, SYT5,
UBP1, DECR1, SYT17, ERP29, ELAVL4, IFRD1, CNTF, METRNL, RND2, NRXN1, SCAMP1, PSAP, MAP2K1, WBP1L, EIF2S1, MAP3K11, CDK4, SYT2, RAPGEF1, EPAS1, NME3, LGALS4, ALB, CAMK2G, ARHGAP17,
RAB1A, PLAT, EIF2AK3, NGB, KEAP1, DENND5A, RRAS, OPRM1, KTN1, DRD2, SYNGR2, FOXM1, PFKL, TOP1, STXBP5, ZNF345, RIMS2, DISC1, ATXN2, NFKBIA, NRSN2, PAM, ATCAY, NME2, DYRK1A,
BEX3, SYBU, CREM, RASGRP1, ZBTB3, GALR2, RAB40AL, DMD, RB1, RAB13, NPPA, MAGEH1, SLC11A2, TSNAX, FOXO6, ACO2, TTLL7, TM9SF1, RALGPS2, NDN, ARF1, MSN, KPTN, RSU1, MBP,
CAPS2, RAB43, SYF2, FKBP1A, GIPC1, RTN4, TMOD1, MAP2K6, SNPH, PTGS2, ZNRF1, HDAC9, SAC3D1, ADGRL2, LRPAP1, GFAP, PRAG1, ARHGAP18, STMN3, CRLF3, IL1RAPL1, MAP3K9, SCN3A, DHCR24, RAB3GAP1,
INPP5J, ALOX5, ELANE, SH3RF2, HSPA8, MARK3, RALB, NME4, STARD13, TRPC1, RAB6A, KCNA2, CALR, MGAM, NFAT5, GLG1, HSPA9, DVL1, BTG4, FGFR3, NF1, ARHGAP35, S100Z, CSK, ID3,
DPYS, NEFH, MBTPS1, NTRK2, ALPG, PTPRZ1, ALPL, NDRG4, TOB2, ALPP, GPSM1, CTSD, KIF2A, STX7, IRS1, LDLR, FOSL1, UNC13B, TET1, RYR1, ITGB1, STX6, PLCL1, ROCK1, RTN1,
GNAQ, ADNP, CNPY2, SEPTIN5, JAK2, NGDN, KLC2, ESR2, GPR162, RGS12, RPS6, DAG1, SLC32A1, DPYSL3, LIMK1, EXOC7, BAG1, RND3, ALDH2, RGS14, RAPGEF4, SPR, CDK16, CRADD, GALR1,
SMN2, RAB2A, SIRT1, UBE2K, VCL, NUMB, SHC1, CDNF, CDK2, HSPA5, CAMSAP3, RUNDC3A, STMN1, YME1L1, ERBB4, KRAS, MIR212, BANF1, WNT3A, MAP3K10, HIF3A, SYNC, TP53BP2, RIMS4, TRPC6,
DTNB, HTR3B, DMXL2, MIRLET7E, KCNIP3, ZDHHC2, SYT3, ADGRL1, EIF4E, SGCZ, DUSP8, RHOQ, SRF, SDK2, MAPK1, RASD1, PTPRR, SVOP, RPL19, TPH2, RASA2, DAP, DOK6, ABO, MARCKS,
PRDX5, PRDX6, INSR, SEZ6, MVP, PDLIM5, MAP2K7, QDPR, BDKRB2, PRPSAP1, EXOC3, STON2, AMPH, ADO, CDK1, COX7C, PTPN1, ID2, CABP1, CTSL, IQGAP3, CRH, ST8SIA2, MYO7A, PLXNB2,
RPS6KB1, SDCBP, ZFAND2A, MICALL2, EEF2, OPTN, NEU3, MGST1, NRG1, APIP, SIAH1, COIL, PCMT1, PCSK6, STMN4, B9D1, CDK5R1, REG3A, SLC8A1, SSH2, STXBP5L, RBMS1, MYLIP, GRIA2, HOMER1,
VSNL1, MAG, MTO1, CTSS, IL1B, SDF4, ATF3, CACYBP, BNIP2, NRGN, ATP2A3, PHYHIP, SRR, GEMIN7, ITGA2, LPAR4, BFAR, SPRY2, GNB5, CBL, EHD1, CTDSP1, CDC37L1, KLF10, CTRL,
COX7B, PHF21A, PAQR3, EIF4EBP1, STIL, PPARG, RABGAP1, ID1, CD177, KLHL2, UBE2Q1, RGS4, PRKN, SLC7A11, SCG3, DYNLT1, ITCH, PPP1R15A, NUCLEOLIN, EIF5A, KCNC1, SCN8A, USE1, HTR3A, STAT1,
SH2B2, OLFM3, PPM1F, ARHGAP33, RPIA, HPS1, UGCG, TTC3, PTPN5, PLG, TFCP2, CALB1, NCAM1, DNMT3B, TSC2, ERBB3, SCAMP3, ADRA2B, TGOLN2, PRP4K, NCBP2, NDEL1, ELAVL2, CDC16, DIABLO,
TLK1, YWHAH, PPP1R9B, RBM3, POLR3G, TUFT1, DGKQ, MMP3, STX3, GFRA1, AKR1B1, TAC1, FOSB, MATK, TSPO, GORAB, TAF6, HSPA1A, RGS19, ATF5, MAFG, EMG1, NES, NRG2, SQSTM1,
ANK1, ARHGAP26, UCN2, RHOB, VAMP3, DBN1, STK4, PRDX1, CABP5, ACSL6, APBB2, TLE5, GABARAP, SEMA4D, SESN3, SPRY4, PDZRN3, MDK, CDK5R2, EZR, KLC3, DNASE1L3, RAB37, EPO, MAP4K5,
MGAT5B, STYX, NRN1, KCNN3, PDYN, CDKN2A, CLCN4, ALK, HSPA12B, PRKD3, GNAI1, FRS3, CTSZ
